Organism: Homo sapiens
Source: Enrichr library PFOCR Pathways 2023
Set type: genes read from a pathway figure of a published paper
Resource: https://pfocr.wikipathways.org/

Genes (10):
TAPBP STAT1 MYO9B WARS1 DDX39B USO1 ADAR RNF213 RAB1A PML

Gene set: PMC5468003 F5
Study: PMC5468003
